Relations of Homo sapiens TNFRSF9 in MSigDB transcription factor motif sets, through Pathway Commons

TNFRSF9 has its expression controlled by JUN; REL; RELA; STAT5A; STAT5B.